Organism: Homo sapiens
Source: Enrichr library lncHUB lncRNA Co-Expression
Set type: genes whose expression correlates most with the named gene across public RNA-seq samples
Resource: https://amp.pharm.mssm.edu/lnchub/

Genes (100):
- KIAA0513 (KIAA0513)
- DLGAP3 (DLG associated protein 3)
- ERC2 (ELKS/RAB6-interacting/CAST family member 2)
- CACNG8 (calcium voltage-gated channel auxiliary subunit gamma 8)
- HIPK4 (homeodomain interacting protein kinase 4)
- HTR2A (5-hydroxytryptamine receptor 2A)
- PRRT2 (proline rich transmembrane protein 2)
- GABRA4 (gamma-aminobutyric acid type A receptor subunit alpha4)
- SNCB (synuclein beta)
- GRIN2B (glutamate ionotropic receptor NMDA type subunit 2B)
- GNG3 (G protein subunit gamma 3)
- KCNJ9 (potassium inwardly rectifying channel subfamily J member 9)
- CALM3 (calmodulin 3)
- SLC12A5 (solute carrier family 12 member 5)
- CHD5 (chromodomain helicase DNA binding protein 5)
- CCK (cholecystokinin)
- SCGB3A1 (secretoglobin family 3A member 1)
- PACSIN1 (protein kinase C and casein kinase substrate in neurons 1)
- MAP1A (microtubule associated protein 1A)
- NPTXR (neuronal pentraxin receptor)
- FBXL16 (F-box and leucine rich repeat protein 16)
- DIRAS2 (DIRAS family GTPase 2)
- SCN2B (sodium voltage-gated channel beta subunit 2)
- DNAJC6 (DnaJ heat shock protein family (Hsp40) member C6)
- SLC17A7 (solute carrier family 17 member 7)
- SYN2 (synapsin II)
- GRIN1 (glutamate ionotropic receptor NMDA type subunit 1)
- SYT16 (synaptotagmin 16)
- C11orf87 (chromosome 11 open reading frame 87)
- C1QL3 (complement C1q like 3)
- RAB3A (RAB3A, member RAS oncogene family)
- ENC1 (ectodermal-neural cortex 1)
- MYT1L (myelin transcription factor 1 like)
- AK5 (adenylate kinase 5)
- SCN2A (sodium voltage-gated channel alpha subunit 2)
- CREG2 (cellular repressor of E1A stimulated genes 2)
- PNMA8C (PNMA family member 8C)
- STX1B (syntaxin 1B)
- CPNE6 (copine 6)
- ELMOD1 (ELMO domain containing 1)
- SH3GL2 (SH3 domain containing GRB2 like 2, endophilin A1)
- NEUROD6 (neuronal differentiation 6)
- RGS7BP (regulator of G protein signaling 7 binding protein)
- CCKBR (cholecystokinin B receptor)
- SLC6A7 (solute carrier family 6 member 7)
- CHN1 (chimerin 1)
- FRMPD4 (FERM and PDZ domain containing 4)
- PHF24 (PHD finger protein 24)
- PRKAR1B (protein kinase cAMP-dependent type I regulatory subunit beta)
- CNKSR2 (connector enhancer of kinase suppressor of Ras 2)
- SCN8A (sodium voltage-gated channel alpha subunit 8)
- KCNS2 (potassium voltage-gated channel modifier subfamily S member 2)
- RBFOX1 (RNA binding fox-1 homolog 1)
- NSF (N-ethylmaleimide sensitive factor, vesicle fusing ATPase)
- SLC4A10 (solute carrier family 4 member 10)
- NCDN (neurochondrin)
- PHYHIP (phytanoyl-CoA 2-hydroxylase interacting protein)
- DDN (dendrin)
- YWHAH (tyrosine 3-monooxygenase/tryptophan 5-monooxygenase activation protein eta)
- TAFA1 (TAFA chemokine like family member 1)
- HPCA (hippocalcin)
- BSN (bassoon presynaptic cytomatrix protein)
- KIF5A (kinesin family member 5A)
- NRGN (neurogranin)
- KCNV1 (potassium voltage-gated channel modifier subfamily V member 1)
- NAPB (NSF attachment protein beta)
- KCNJ4 (potassium inwardly rectifying channel subfamily J member 4)
- CAMK2A (calcium/calmodulin dependent protein kinase II alpha)
- VSNL1 (visinin like 1)
- HTR5A (5-hydroxytryptamine receptor 5A)
- CA11 (carbonic anhydrase 11 (inactive))
- SNAP25 (synaptosome associated protein 25)
- GABRA5 (gamma-aminobutyric acid type A receptor subunit alpha5)
- ADAM11 (ADAM metallopeptidase domain 11)
- SVOP (SV2 related protein)
- SMIM43 (small integral membrane protein 43)
- CER1 (cerberus 1, DAN family BMP antagonist)
- GABRA1 (gamma-aminobutyric acid type A receptor subunit alpha1)
- TBR1 (T-box brain transcription factor 1)
- HPCAL4 (hippocalcin like 4)
- SV2B (synaptic vesicle glycoprotein 2B)
- CYP46A1 (cytochrome P450 family 46 subfamily A member 1)
- RASGRF1 (Ras protein specific guanine nucleotide releasing factor 1)
- PRKCG (protein kinase C gamma)
- LEFTY2 (left-right determination factor 2)
- DNM1 (dynamin 1)
- PTPN5 (protein tyrosine phosphatase non-receptor type 5)
- RFPL1 (ret finger protein like 1)
- SYN1 (synapsin I)
- DLG4 (discs large MAGUK scaffold protein 4)
- OR14I1 (olfactory receptor family 14 subfamily I member 1)
- CAMKV (CaM kinase like vesicle associated)
- MCHR2 (melanin concentrating hormone receptor 2)
- CELF5 (CUGBP Elav-like family member 5)
- CACNG3 (calcium voltage-gated channel auxiliary subunit gamma 3)
- GRM2 (glutamate metabotropic receptor 2)
- SYT1 (synaptotagmin 1)
- SULT4A1 (sulfotransferase family 4A member 1)
- ARHGDIG (Rho GDP dissociation inhibitor gamma)
- MAST3 (microtubule associated serine/threonine kinase 3)

Gene list: LINC01332
